Gene list: Histidinemia ORPHA:2157
Species: Homo sapiens
Database: Enrichr library Orphanet Augmented 2021
Set type: genes associated with a disease
Resource: http://www.orphadata.org/

Genes (101):
- AC018755
- AC079325
- ADGRE3 (adhesion G protein-coupled receptor E3)
- ADGRG3 (adhesion G protein-coupled receptor G3)
- APOBEC3A (apolipoprotein B mRNA editing enzyme catalytic subunit 3A)
- AQP9 (aquaporin 9)
- ARG1 (arginase 1)
- ASGR2 (asialoglycoprotein receptor 2)
- ATG16L2 (autophagy related 16 like 2)
- C19orf38 (chromosome 19 open reading frame 38)
- C3orf86P (chromosome 3 open reading frame 86, pseudogene)
- CCR2 (C-C motif chemokine receptor 2)
- CD244 (CD244 molecule)
- CD300LB (CD300 molecule like family member b)
- CD300LF (CD300 molecule like family member f)
- CEACAM3 (CEA cell adhesion molecule 3)
- CEACAM4 (CEA cell adhesion molecule 4)
- CFP (complement factor properdin)
- CLEC10A (C-type lectin domain containing 10A)
- CLEC12A (C-type lectin domain family 12 member A)
- CLEC12B (C-type lectin domain family 12 member B)
- CLEC1B (C-type lectin domain family 1 member B)
- CLEC4A (C-type lectin domain family 4 member A)
- CLEC4D (C-type lectin domain family 4 member D)
- CLEC7A (C-type lectin domain containing 7A)
- CMTM2 (CKLF like MARVEL transmembrane domain containing 2)
- CSF3R (colony stimulating factor 3 receptor)
- CXCR1 (C-X-C motif chemokine receptor 1)
- CXCR2 (C-X-C motif chemokine receptor 2)
- CXCR2P1 (C-X-C motif chemokine receptor 2 pseudogene 1)
- CYP4F3 (cytochrome P450 family 4 subfamily F member 3)
- DEFA1 (defensin alpha 1)
- DGAT2 (diacylglycerol O-acyltransferase 2)
- DPEP2 (dipeptidase 2)
- FCER1A (Fc epsilon receptor Ia)
- FCGR3B (Fc gamma receptor IIIb)
- FCN1 (ficolin 1)
- FGR (FGR proto-oncogene, Src family tyrosine kinase)
- FPR1 (formyl peptide receptor 1)
- FPR2 (formyl peptide receptor 2)
- GAPT (GRB2 binding adaptor protein, transmembrane)
- HAL (histidine ammonia-lyase)
- HCAR2 (hydroxycarboxylic acid receptor 2)
- HCAR3 (hydroxycarboxylic acid receptor 3)
- HCK (HCK proto-oncogene, Src family tyrosine kinase)
- HK3 (hexokinase 3)
- IL1R2 (interleukin 1 receptor type 2)
- IL1RN (interleukin 1 receptor antagonist)
- IL6R (interleukin 6 receptor)
- JAML (junction adhesion molecule like)
- LILRA1 (leukocyte immunoglobulin like receptor A1)
- LILRA2 (leukocyte immunoglobulin like receptor A2)
- LILRA3 (leukocyte immunoglobulin like receptor A3)
- LILRA5 (leukocyte immunoglobulin like receptor A5)
- LILRA6 (leukocyte immunoglobulin like receptor A6)
- LILRB2 (leukocyte immunoglobulin like receptor B2)
- LILRB3 (leukocyte immunoglobulin like receptor B3)
- LIPN (lipase family member N)
- LRG1 (leucine rich alpha-2-glycoprotein 1)
- LRRC25 (leucine rich repeat containing 25)
- LTB4R (leukotriene B4 receptor)
- LYZ (lysozyme)
- MCEMP1 (mast cell expressed membrane protein 1)
- MEFV (MEFV innate immunity regulator, pyrin)
- MNDA (myeloid cell nuclear differentiation antigen)
- MYO1F (myosin IF)
- NCF1 (neutrophil cytosolic factor 1)
- NCF1B (neutrophil cytosolic factor 1B (pseudogene))
- NCF2 (neutrophil cytosolic factor 2)
- NCF4 (neutrophil cytosolic factor 4)
- NFAM1 (NFAT activating protein with ITAM motif 1)
- NFE2 (nuclear factor, erythroid 2)
- NLRC4 (NLR family CARD domain containing 4)
- NLRP12 (NLR family pyrin domain containing 12)
- NOD2 (nucleotide binding oligomerization domain containing 2)
- OR52K3P (olfactory receptor family 52 subfamily K member 3 pseudogene)
- ORM1 (orosomucoid 1)
- P2RY13 (purinergic receptor P2Y13)
- PADI4 (peptidyl arginine deiminase 4)
- PRAM1 (PML-RARA regulated adaptor molecule 1)
- PROK2 (prokineticin 2)
- PTAFR (platelet activating factor receptor)
- RAB44 (RAB44, member RAS oncogene family)
- RASGRP4 (RAS guanyl releasing protein 4)
- RGS18 (regulator of G protein signaling 18)
- RNASE2 (ribonuclease A family member 2)
- S100A12 (S100 calcium binding protein A12)
- S100A8 (S100 calcium binding protein A8)
- S100A9 (S100 calcium binding protein A9)
- SIGLEC5 (sialic acid binding Ig like lectin 5)
- SIGLEC7 (sialic acid binding Ig like lectin 7)
- SIGLEC9 (sialic acid binding Ig like lectin 9)
- SIRPB1 (signal regulatory protein beta 1)
- SIRPB2 (signal regulatory protein beta 2)
- SIRPD (signal regulatory protein delta)
- SLC46A2 (solute carrier family 46 member 2)
- TLR2 (toll like receptor 2)
- TLR8 (toll like receptor 8)
- TREM1 (triggering receptor expressed on myeloid cells 1)
- TSPAN16 (tetraspanin 16)
- VNN2 (vanin 2)
